# ZNF93 (zinc finger protein 93)

Organism: Homo sapiens
Source: ChEA3 tissue library, adipose
Content: genes co-expressed with the factor in samples of this tissue

Co-expressed genes (300):
MCPH1, MTAP, TEX10, ANKRD26, ZNF486, TMOD3, CBX5, MSH6, PUS7L, ZNF81, GCC2, DLEU1, PRELID2, RSF1, CEP128, ZNF283, BDP1, DPY19L2P2, XYLB, ZNF773, ZCCHC7, DNAJC10, ZMYM4, ERCC6L2, MYOM3,
AC156455.2, NPAT, NIN, ZNF141, GMPS, ZNF737, ZNF782, TFPI, DOCK7, HTN3, KCNV1, CEP152, KLHL42, PALB2, ZNF826P, ZNF611, CENPK, MTBP, LRRC37A4P, ZNF675, QTRT2, ZNHIT6, GNB5, ZNF660, ABI2,
SRFBP1, KNTC1, SFT2D2, ESCO2, EPS15P1, AC141586.5, SRGAP2C, ZNF470, RP11-551L14.4, QSER1, CPLANE1, ERC1, BICD1, MED17, SEH1L, XRCC2, GPATCH2L, ZNF708, ZNF605, ZFHX4, DUSP18, KIAA2012, NF1, BOD1L1, SPATS2,
FAM111B, NBPF9, IFT81, KIAA0586, DENND2C, VPS13B, TMF1, LRRC37A3, PCLAF, GLB1L3, TRIP11, ZNF549, PSPC1, ANKRD20A19P, KAT6B, EDRF1, PCNX4, BCAS4, RP5-1063M23.3, POLR3A, ZNF714, ALG11, PPP2R3A, CDK12, ANKRD36B,
CFAP251, CCDC6, HSD17B2, PXYLP1, FBXL18, TCAF2, FAM227A, CLLU1, CCDC90B, ZNF585B, CCDC148, ZNF623, LRRTM4, FIRRM, FAM227B, ZNF555, BNC2, SLC9A7, KIF3A, PEAK1, LIN54, NBPF20, INSL6, MTRFR, SMARCC1,
CHML, MTPAP, OTULIN, ZNF765, TPR, TMEM236, CCDC171, DFFB, ORAI2, LRRFIP1P1, RP11-849H4.2, ZNF365, C12orf60, PPIP5K2, TRPM7, METTL15, GIGYF2, MAP3K13, BRD10, RAD50, ALMS1, SLC60A2, MED14, PTPN14, TANC2,
SPECC1L, ZNF701, POLR1G, PHF20L1, RPLP0P2, SPDYE5, TUT4, PRDM5, DNAJC16, BRIP1, ANXA13, AFF4, UGGT2, ZFP82, CCDC30, LINC00680, TEX9, CYP20A1, ZNF552, NOTCH2NLA, ANKRD36BP2, STAM, PDE6A, MCM9, ZNF19,
CNOT4, SLC6A20, PHF3, ZNF407, GMEB1, NRDE2, TIMM23B, ATP10B, PATE4, ZNF487, GADL1, ZNF567, ZKSCAN5, TMEM131, WRN, MRPS17P1, ACSM2B, ZIC1, SCLT1, DYNAP, WDR72, ZNF619, ZNF724, SRGAP3, ZNF292,
ZNF587B, CHAF1B, CATSPERB, RPAP2, CLASP1, CEP350, AGAP1, ZNF225, TPTE2P2, AKAP9, SBF2, MTERF1, TMEM67, ZNF674, ZNF41, DNMBP, TBC1D32, SRD5A1, C2orf81, YEATS2, ZNF543, ZNF814, CCDC88A, SPICE1, GOLGB1,
KCNJ14, MEAK7, KMT2A, REDIC1, SRSF12, EPG5, DST, SPINK9, GJC1, ZNF264, FGGY, BPTF, HTRA4, RP11-646I6.3, PARP4, ATP10D, ZNF785, MRLN, DHX57, NEDD4, SMCR8, RP1-76C18.1, FANCC, MAGI2, TPH2,
LMBR1, ZNF587, ZNF91, IGFL4, OFD1P17, RP11-124L9.2, SLCO5A1, BAZ2B, DIP2C-AS1, OPRD1, ZNF681, TYW5, RP11-526A4.1, GNB4, ZNF670-ZNF695, AC008072.1, TTF2, RBM12B, HELLS, PGM5P2, RP11-308D16.2, ST3GAL2, RAD18, ZNF175, CHM,
EFHC1, SKINT1L, ERVFRD-1, SRARP, ZNF774, PPP5D1P, CTD-2311M21.2, FMN1, NOPCHAP1, N4BP2, CEP78, ZNF490, CFL1P1, CHP2, DDHD1, TMEM170A, AK9, AKAP6, CHEK2, RAD51B, ZNF614, ZNF713, SCD5, SRGAP2, RAD9B
